# anaphase I progression variant early embryo

Organism: Caenorhabditis elegans
Source: WormBase phenotype annotations

Compared to controls, embryos exhibit variations in the part meiosis I in which homologous chromosomes separate and migrate away from each other.

Genes whose perturbation gives this phenotype (1):
- sep-1 (Separin homolog sep-1): (allele) WBPaper00031064

Identifier: WBPhenotype:0002006
Parent terms: is a meiosis variant; is a anaphase variant
